SMAD7 (Homo sapiens): relations recorded in MSigDB transcription factor motif sets

SMAD7 has its expression controlled by ESRRA; GTF3A; MAX; MYC; TCF12; TFAP2A; TFAP2C; TFAP4.